# LFQ-wt/tg Average groups-up2-sig

Organism: Homo sapiens
Source: Enrichr library Enrichr Users Contributed Lists 2020
Set type: gene lists contributed by users
Resource: https://maayanlab.cloud/Enrichr

Genes (25):
- RPS17 (ribosomal protein S17)
- LRPPRC (leucine rich pentatricopeptide repeat containing)
- IMPDH1 (inosine monophosphate dehydrogenase 1)
- RPL21 (ribosomal protein L21)
- ANXA7 (annexin A7)
- CDC50A (cell division cycle 50 P4-ATPase accessory subunit A)
- PRKCSH (PRKCSH beta subunit of glucosidase II)
- RAB5B (RAB5B, member RAS oncogene family)
- DNAJB4 (DnaJ heat shock protein family (Hsp40) member B4)
- IGHG2 (immunoglobulin heavy constant gamma 2 (G2m marker))
- BANF1 (barrier to autointegration nuclear assembly factor 1)
- RPL17 (ribosomal protein L17)
- SERBP1 (SERPINE1 mRNA binding protein 1)
- GNAQ (G protein subunit alpha q)
- CD63 (CD63 molecule)
- IGHG1 (immunoglobulin heavy constant gamma 1 (G1m marker))
- AHNAK (AHNAK nucleoprotein)
- PSMB7 (proteasome 20S subunit beta 7)
- COX7A2P2 (cytochrome c oxidase subunit 7A2 pseudogene 2)
- IGHG3 (immunoglobulin heavy constant gamma 3 (G3m marker))
- ANXA4 (annexin A4)
- TPM3 (tropomyosin 3)
- COX7A2 (cytochrome c oxidase subunit 7A2)
- IGHG4 (immunoglobulin heavy constant gamma 4 (G4m marker))
- ADD3 (adducin 3)
